Set: Human rhinovirus A18 1B
Species: Homo sapiens
Database: Enrichr library Virus-Host PPI P-HIPSTer 2020
Set type: human proteins that interact, or are predicted to interact, with a virus or viral protein
Resource: http://phipster.org/

Genes (25):
- APP (amyloid beta precursor protein)
- BRCA1 (BRCA1 DNA repair associated)
- C4BPA (complement component 4 binding protein alpha)
- CD46 (CD46 molecule)
- CD55 (CD55 molecule (Cromer blood group))
- CD8A (CD8 subunit alpha)
- CFHR4 (complement factor H related 4)
- CSMD3 (CUB and Sushi multiple domains 3)
- CSNK2A1 (casein kinase 2 alpha 1)
- FN1 (fibronectin 1)
- GRB2 (growth factor receptor bound protein 2)
- ITGA4 (integrin subunit alpha 4)
- NPM1 (nucleophosmin 1)
- SELE (selectin E)
- SELP (selectin P)
- SFN (stratifin)
- SRC (SRC proto-oncogene, non-receptor tyrosine kinase)
- STAT1 (signal transducer and activator of transcription 1)
- SVEP1 (sushi, von Willebrand factor type A, EGF and pentraxin domain containing 1)
- YWHAB (tyrosine 3-monooxygenase/tryptophan 5-monooxygenase activation protein beta)
- YWHAE (tyrosine 3-monooxygenase/tryptophan 5-monooxygenase activation protein epsilon)
- YWHAG (tyrosine 3-monooxygenase/tryptophan 5-monooxygenase activation protein gamma)
- YWHAH (tyrosine 3-monooxygenase/tryptophan 5-monooxygenase activation protein eta)
- YWHAQ (tyrosine 3-monooxygenase/tryptophan 5-monooxygenase activation protein theta)
- YWHAZ (tyrosine 3-monooxygenase/tryptophan 5-monooxygenase activation protein zeta)
